microRNA set: hair follicle morphogenesis (GO:0031069)
Species: Mus musculus
Database: miEAA, GO Annotations indirect mature

microRNAs (136):
- mmu-miR-1187
- mmu-miR-1191a
- mmu-miR-1192
- mmu-miR-1195
- mmu-miR-1198-5p
- mmu-miR-124-3p
- mmu-miR-124-5p
- mmu-miR-125b-5p
- mmu-miR-126a-3p
- mmu-miR-126a-5p
- mmu-miR-128-3p
- mmu-miR-129-5p
- mmu-miR-136-5p
- mmu-miR-139-5p
- mmu-miR-141-3p
- mmu-miR-143-3p
- mmu-miR-145a-5p
- mmu-miR-146a-3p
- mmu-miR-146a-5p
- mmu-miR-146b-5p
- mmu-miR-149-5p
- mmu-miR-155-5p
- mmu-miR-15a-5p
- mmu-miR-16-5p
- mmu-miR-17-5p
- mmu-miR-181a-5p
- mmu-miR-181d-5p
- mmu-miR-182-5p
- mmu-miR-185-5p
- mmu-miR-186-5p
- mmu-miR-18a-5p
- mmu-miR-1904
- mmu-miR-1912-3p
- mmu-miR-1930-5p
- mmu-miR-1943-5p
- mmu-miR-1948-3p
- mmu-miR-1949
- mmu-miR-1950
- mmu-miR-195a-5p
- mmu-miR-1968-5p
- mmu-miR-199a-3p
- mmu-miR-199a-5p
- mmu-miR-1b-5p
- mmu-miR-200a-3p
- mmu-miR-203-3p
- mmu-miR-203-5p
- mmu-miR-204-5p
- mmu-miR-20a-5p
- mmu-miR-210-3p
- mmu-miR-2136
- mmu-miR-23a-3p
- mmu-miR-23b-3p
- mmu-miR-24-3p
- mmu-miR-26a-5p
- mmu-miR-27a-3p
- mmu-miR-27b-3p
- mmu-miR-3059-5p
- mmu-miR-3061-3p
- mmu-miR-3089-5p
- mmu-miR-3098-3p
- mmu-miR-30a-5p
- mmu-miR-30c-5p
- mmu-miR-31-5p
- mmu-miR-3102-5p
- mmu-miR-3105-3p
- mmu-miR-324-3p
- mmu-miR-324-5p
- mmu-miR-326-3p
- mmu-miR-329-3p
- mmu-miR-335-3p
- mmu-miR-337-3p
- mmu-miR-338-3p
- mmu-miR-340-5p
- mmu-miR-344d-3p
- mmu-miR-344e-3p
- mmu-miR-3473a
- mmu-miR-34a-3p
- mmu-miR-34a-5p
- mmu-miR-34b-5p
- mmu-miR-34c-5p
- mmu-miR-362-3p
- mmu-miR-370-3p
- mmu-miR-380-3p
- mmu-miR-381-3p
- mmu-miR-410-3p
- mmu-miR-425-5p
- mmu-miR-429-3p
- mmu-miR-434-3p
- mmu-miR-448-5p
- mmu-miR-449a-5p
- mmu-miR-450b-5p
- mmu-miR-452-5p
- mmu-miR-466a-5p
- mmu-miR-466b-3p
- mmu-miR-466c-3p
- mmu-miR-466d-5p
- mmu-miR-466e-5p
- mmu-miR-466f-3p
- mmu-miR-466h-5p
- mmu-miR-466i-3p
- mmu-miR-466i-5p
- mmu-miR-466j
- mmu-miR-466k
- mmu-miR-466l-5p
- mmu-miR-466m-3p
- mmu-miR-466m-5p
- mmu-miR-466n-5p
- mmu-miR-466o-3p
- mmu-miR-466p-3p
- mmu-miR-466p-5p
- mmu-miR-466q
- mmu-miR-467f
- mmu-miR-470-5p
- mmu-miR-494-3p
- mmu-miR-495-3p
- mmu-miR-497a-5p
- mmu-miR-503-5p
- mmu-miR-511-3p
- mmu-miR-5126
- mmu-miR-539-3p
- mmu-miR-541-5p
- mmu-miR-669a-3-3p
- mmu-miR-669a-3p
- mmu-miR-669f-3p
- mmu-miR-669m-5p
- mmu-miR-669o-3p
- mmu-miR-680
- mmu-miR-686
- mmu-miR-690
- mmu-miR-691
- mmu-miR-694
- mmu-miR-758-3p
- mmu-miR-882
- mmu-miR-9-5p
- mmu-miR-92a-3p
- mmu-miR-96-5p
